# resistance to chemicals: decreased (formaldehyde)

Organism: Saccharomyces cerevisiae S288C
Source: Saccharomyces Genome Database phenotype annotations

Genes whose perturbation gives this phenotype (143):
- SPT7 (SAGA histone acetyltransferase complex subunit SPT7): null, systematic mutation set PMID:19625222
- DOA1 (Doa1p): null, homozygous diploid, systematic mutation set PMID:27909446
- RAD1 (ssDNA endodeoxyribonuclease RAD1): reduction of function, classical genetics PMID:6988706; null, classical genetics, very sensitive to acute formaldehyde exposure, but only mildly sensitive to chronic low-dose exposur PMID:19625222; null, systematic mutation set PMID:19625222
- XRS2 (Xrs2p): null, classical genetics, very sensitive to chronic low-dose formaldehyde exposure, but only moderately sensitive to acute exp PMID:19625222; null, systematic mutation set PMID:19625222
- TDA5 (Tda5p): null, homozygous diploid, systematic mutation set PMID:27909446
- VPS16 (tethering complex subunit VPS16): null, homozygous diploid, competitive growth, 2-fold or greater sensitivity to formaldehyde treatment based on a fitness defect (FD) score signifi PMID:34127714
- SKN7 (kinase-regulated stress-responsive transcription factor SKN7): null, homozygous diploid, systematic mutation set PMID:27909446
- TRM2 (tRNA (uracil(54)-C(5))-methyltransferase): null, homozygous diploid, systematic mutation set PMID:27909446
- SCJ1 (Scj1p): null, homozygous diploid, competitive growth, 2-fold or greater sensitivity to formaldehyde treatment based on a fitness defect (FD) score signifi PMID:34127714
- VID22 (Vid22p): null, systematic mutation set PMID:19625222
- MED1 (Med1p): null, systematic mutation set PMID:19625222
- OPI11 (Dubious open reading frame; unlikely to encode a functional protein, based on available experimental and comparative sequence data; largely overlaps verified gene RPL43A/YPR043W; deletion confers sensitivity to GSAO): null, systematic mutation set PMID:19625222
- RAD50 (MRX complex DNA-binding subunit): null, classical genetics, very sensitive to chronic low-dose formaldehyde exposure, but only moderately sensitive to acute exp PMID:19625222; null, systematic mutation set PMID:19625222
- RAD59 (Rad59p): null, homozygous diploid, systematic mutation set PMID:27909446; null, homozygous diploid, decreased resistance to genotoxic agent FA at low inhibitory concentrations with an IC50 of 2.39 mM PMID:34843885
- SRS2 (DNA helicase SRS2): null, homozygous diploid, competitive growth, 2-fold or greater sensitivity to formaldehyde treatment based on a fitness defect (FD) score signifi PMID:34127714
- APA2 (bifunctional AP-4-A phosphorylase/ADP sulfurylase): null, homozygous diploid, systematic mutation set PMID:27909446
- SNQ2 (ATP-binding cassette transporter SNQ2): null, homozygous diploid, systematic mutation set PMID:27909446
- CDC73 (Cdc73p): null, homozygous diploid, systematic mutation set PMID:27909446
- POR2 (putative porin POR2): null, homozygous diploid, systematic mutation set PMID:27909446
- VHS3 (phosphopantothenoylcysteine decarboxylase complex subunit VHS3): null, homozygous diploid, systematic mutation set PMID:27909446
- MMS4 (Mms4p): null, homozygous diploid, decreased resistance to genotoxic agent FA at low inhibitory concentrations with an IC50 of 1.89 mM PMID:34843885; null, homozygous diploid, competitive growth, decreased resistance to genotoxic agent FA at all inhibitory concentrations tested: IC10 (2.272 mM), PMID:34843885
- CTF4 (chromatin-binding protein CTF4): null, systematic mutation set PMID:19625222
- RAD55 (putative DNA-dependent ATPase RAD55): null, systematic mutation set PMID:19625222; null, homozygous diploid, competitive growth, 2-fold or greater sensitivity to formaldehyde treatment based on a fitness defect (FD) score signifi PMID:34127714
- TOP3 (DNA topoisomerase 3): null, classical genetics, very sensitive to chronic low-dose formaldehyde exposure, but only moderately sensitive to acute exp PMID:19625222; null, systematic mutation set PMID:19625222
- AMD1 (AMP deaminase): null, homozygous diploid, systematic mutation set PMID:27909446
- RPN4 (stress-regulated transcription factor RPN4): null, systematic mutation set PMID:19625222
- RAD27 (multifunctional nuclease RAD27): null, homozygous diploid, systematic mutation set PMID:27909446; null, homozygous diploid, competitive growth, 2-fold or greater sensitivity to formaldehyde treatment based on a fitness defect (FD) score signifi PMID:34127714
- SSK2 (mitogen-activated protein kinase kinase kinase SSK2): null, homozygous diploid, systematic mutation set PMID:27909446
- YDR048C: null, homozygous diploid, competitive growth, decreased resistance to genotoxic agent FA at all inhibitory concentrations tested: IC10 (2.272 mM), PMID:34843885
- SWM1 (Swm1p): null, homozygous diploid, competitive growth, 2-fold or greater sensitivity to formaldehyde treatment based on a fitness defect (FD) score signifi PMID:34127714
- ULS1 (translocase ULS1): null, homozygous diploid, systematic mutation set PMID:27909446
- YGL214W: null, homozygous diploid, competitive growth, 2-fold or greater sensitivity to formaldehyde treatment based on a fitness defect (FD) score signifi PMID:34127714
- CDC50 (aminophospholipid translocase regulatory protein CDC50): null, systematic mutation set PMID:19625222
- TMA23 (Tma23p): null, systematic mutation set PMID:19625222
- SLT2 (mitogen-activated serine/threonine-protein kinase SLT2): null, homozygous diploid, systematic mutation set PMID:27909446
- SNF2 (SWI/SNF catalytic subunit SNF2): null, systematic mutation set PMID:19625222
- GRE3 (trifunctional aldehyde reductase/xylose reductase/glucose 1-dehydrogenase (NADP(+))): null, homozygous diploid, systematic mutation set PMID:27909446
- NUP133 (Nup133p): null, homozygous diploid, competitive growth, 2-fold or greater sensitivity to formaldehyde treatment based on a fitness defect (FD) score signifi PMID:34127714
- YLR235C: null, systematic mutation set PMID:19625222
- RVS167 (amphiphysin): null, homozygous diploid, decreased resistance to genotoxic agent FA at low inhibitory concentrations with an IC50 of 2.10 mM PMID:34843885; null, homozygous diploid, competitive growth, decreased resistance to genotoxic agent FA at all inhibitory concentrations tested: IC10 (2.272 mM), PMID:34843885
- HNT3 (DNA 5'-adenosine monophosphate hydrolase): null, homozygous diploid, systematic mutation set PMID:27909446
- MEC3 (Mec3p): null, homozygous diploid, systematic mutation set PMID:27909446
- SNF6 (Snf6p): null, systematic mutation set PMID:19625222
- GSP2 (Ran GTPase GSP2): null, homozygous diploid, systematic mutation set PMID:27909446
- RAD4 (Rad4p): null, classical genetics, very sensitive to acute formaldehyde exposure, but only mildly sensitive to chronic low-dose exposur PMID:19625222; null, systematic mutation set PMID:19625222
- PBS2 (mitogen-activated protein kinase kinase PBS2): null, homozygous diploid, systematic mutation set PMID:27909446
- RPL14A (60S ribosomal protein eL14 RPL14A): null, homozygous diploid, competitive growth, 2-fold or greater sensitivity to formaldehyde treatment based on a fitness defect (FD) score signifi PMID:34127714
- COQ6 (putative N,N-dimethylaniline monooxygenase COQ6): null, homozygous diploid, competitive growth, 2-fold or greater sensitivity to formaldehyde treatment based on a fitness defect (FD) score signifi PMID:34127714
- RVS161 (amphiphysin-like protein RVS161): null, homozygous diploid, competitive growth, 2-fold or greater sensitivity to formaldehyde treatment based on a fitness defect (FD) score signifi PMID:34127714
- PEP3 (tethering complex subunit PEP3): null, homozygous diploid, competitive growth, 2-fold or greater sensitivity to formaldehyde treatment based on a fitness defect (FD) score signifi PMID:34127714
- SIS2 (phosphopantothenoylcysteine decarboxylase complex subunit SIS2): null, homozygous diploid, systematic mutation set PMID:27909446
- DNL4 (DNA ligase (ATP) DNL4): null, homozygous diploid, systematic mutation set PMID:27909446
- EXG2 (glucan exo-1,3-beta-glucosidase): null, homozygous diploid, competitive growth, decreased resistance to genotoxic agent FA at all inhibitory concentrations tested: IC10 (2.272 mM), PMID:34843885
- NUP84 (Nup84p): null, systematic mutation set PMID:19625222
- RMI1 (Rmi1p): null, homozygous diploid, competitive growth, 2-fold or greater sensitivity to formaldehyde treatment based on a fitness defect (FD) score signifi PMID:34127714
- ECM32 (RNA helicase): null, homozygous diploid, systematic mutation set PMID:27909446
- SAE2 (ssDNA endodeoxyribonuclease SAE2): null, homozygous diploid, decreased resistance to genotoxic agent FA at low inhibitory concentrations with an IC50 of 1.90 mM PMID:34843885
- GBP2 (single-stranded telomeric DNA-binding/mRNA-binding protein): null, homozygous diploid, systematic mutation set PMID:27909446
- CHS5 (Chs5p): null, homozygous diploid, competitive growth, 2-fold or greater sensitivity to formaldehyde treatment based on a fitness defect (FD) score signifi PMID:34127714
- SKI2 (SKI complex RNA helicase subunit SKI2): null, homozygous diploid, systematic mutation set PMID:27909446; null, homozygous diploid, competitive growth, 2-fold or greater sensitivity to formaldehyde treatment based on a fitness defect (FD) score signifi PMID:34127714; null, homozygous diploid, decreased resistance to genotoxic agent FA at low inhibitory concentrations with an IC50 of 2.00 mM PMID:34843885
- VPS9 (guanine nucleotide exchange factor VPS9): null, systematic mutation set PMID:19625222
- RAD5 (DNA helicase RAD5): null, systematic mutation set PMID:19625222; null, homozygous diploid, systematic mutation set PMID:27909446; null, homozygous diploid, competitive growth, 2-fold or greater sensitivity to formaldehyde treatment based on a fitness defect (FD) score signifi PMID:34127714
- MRE11 (MRX complex nuclease subunit): null, classical genetics, very sensitive to chronic low-dose formaldehyde exposure, but only moderately sensitive to acute exp PMID:19625222; null, systematic mutation set PMID:19625222
- RAD61 (Rad61p): null, homozygous diploid, systematic mutation set PMID:27909446
- AHP1 (thioredoxin peroxidase AHP1): null, homozygous diploid, systematic mutation set PMID:27909446
- VPS30 (beclin 1): null, homozygous diploid, systematic mutation set PMID:27909446
- NUP100 (FG-nucleoporin NUP100): null, homozygous diploid, systematic mutation set PMID:27909446
- TMA46 (translation machinery-associated protein TMA46): null, homozygous diploid, systematic mutation set PMID:27909446
- SKI7 (Ski7p): null, homozygous diploid, systematic mutation set PMID:27909446
- SRN2 (ESCRT-I subunit protein SRN2): null, homozygous diploid, systematic mutation set PMID:27909446
- RAD14 (DNA repair protein RAD14): null, systematic mutation set PMID:19625222
- COG7 (Golgi transport complex subunit COG7): null, homozygous diploid, systematic mutation set PMID:27909446
- IRC4 (Irc4p): null, homozygous diploid, competitive growth, 2-fold or greater sensitivity to formaldehyde treatment based on a fitness defect (FD) score signifi PMID:34127714
- ECM30 (Ecm30p): null, systematic mutation set PMID:19625222
- NHX1 (bifunctional K:H/Na:H antiporter NHX1): null, homozygous diploid, systematic mutation set PMID:27909446
- RAD18 (E3 ubiquitin-protein ligase RAD18): null, homozygous diploid, systematic mutation set PMID:27909446; null, homozygous diploid, competitive growth, 2-fold or greater sensitivity to formaldehyde treatment based on a fitness defect (FD) score signifi PMID:34127714; null, homozygous diploid, decreased resistance to genotoxic agent FA at low inhibitory concentrations with an IC50 of 1.99 mM PMID:34843885
- MMS22 (Mms22p): null, systematic mutation set PMID:19625222
- RAD3 (TFIIH/NER complex ATP-dependent 5'-3' DNA helicase subunit RAD3): reduction of function, classical genetics PMID:388212
- YIM1 (Yim1p): null, homozygous diploid, systematic mutation set PMID:27909446
- ERG6 (sterol 24-C-methyltransferase): null, systematic mutation set PMID:19625222; null, homozygous diploid, competitive growth, 2-fold or greater sensitivity to formaldehyde treatment based on a fitness defect (FD) score signifi PMID:34127714
- LEM3 (Lem3p): null, homozygous diploid, competitive growth, 2-fold or greater sensitivity to formaldehyde treatment based on a fitness defect (FD) score signifi PMID:34127714
- UBX4 (Ubx4p): null, homozygous diploid, competitive growth, 2-fold or greater sensitivity to formaldehyde treatment based on a fitness defect (FD) score signifi PMID:34127714
- SWI3 (Swi3p): null, systematic mutation set PMID:19625222
- ERG5 (C-22 sterol desaturase): null, systematic mutation set PMID:19625222
- PAN2 (poly(A)-specific ribonuclease): null, homozygous diploid, systematic mutation set PMID:27909446
- VPS8 (CORVET complex membrane-binding subunit VPS8): null, homozygous diploid, competitive growth, 2-fold or greater sensitivity to formaldehyde treatment based on a fitness defect (FD) score signifi PMID:34127714
- SKI8 (SKI complex subunit WD repeat protein SKI8): null, homozygous diploid, systematic mutation set PMID:27909446; null, homozygous diploid, competitive growth, 2-fold or greater sensitivity to formaldehyde treatment based on a fitness defect (FD) score signifi PMID:34127714
- NRP1 (Nrp1p): null, systematic mutation set PMID:19625222
- BNI1 (formin BNI1): null, homozygous diploid, competitive growth, 2-fold or greater sensitivity to formaldehyde treatment based on a fitness defect (FD) score signifi PMID:34127714
- ADH1 (alcohol dehydrogenase ADH1): null, systematic mutation set PMID:19625222
- RRD1 (peptidylprolyl isomerase RRD1): null, homozygous diploid, competitive growth, 2-fold or greater sensitivity to formaldehyde treatment based on a fitness defect (FD) score signifi PMID:34127714
- NTG1 (bifunctional N-glycosylase/AP lyase NTG1): null, homozygous diploid, systematic mutation set PMID:27909446
- RPL20A (60S ribosomal protein eL20 RPL20A): null, homozygous diploid, competitive growth, 2-fold or greater sensitivity to formaldehyde treatment based on a fitness defect (FD) score signifi PMID:34127714
- COG6 (Golgi transport complex subunit COG6): null, homozygous diploid, systematic mutation set PMID:27909446
- IRC21 (Irc21p): null, homozygous diploid, systematic mutation set PMID:27909446
- AAN1 (Aan1p): null, homozygous diploid, systematic mutation set PMID:27909446
- DOT5 (thioredoxin peroxidase DOT5): null, homozygous diploid, systematic mutation set PMID:27909446
- SNC2 (SNAP receptor SNC2): null, homozygous diploid, competitive growth, 2-fold or greater sensitivity to formaldehyde treatment based on a fitness defect (FD) score signifi PMID:34127714
- THR4 (threonine synthase THR4): null, homozygous diploid, competitive growth, decreased resistance to genotoxic agent FA at all inhibitory concentrations tested: IC10 (2.272 mM), PMID:34843885
- RAD6 (E2 ubiquitin-conjugating protein RAD6): reduction of function, classical genetics PMID:388212
- BEM4 (Bem4p): null, systematic mutation set PMID:19625222; null, homozygous diploid, decreased resistance to genotoxic agent FA at low inhibitory concentrations with an IC50 of 1.55 mM PMID:34843885; null, homozygous diploid, competitive growth, decreased resistance to genotoxic agent FA at all inhibitory concentrations tested: IC10 (2.272 mM), PMID:34843885
- SHU1 (Shu1p): null, homozygous diploid, systematic mutation set PMID:27909446
- COG8 (Golgi transport complex subunit COG8): null, homozygous diploid, systematic mutation set PMID:27909446
- PFA4 (palmitoyltransferase PFA4): null, homozygous diploid, competitive growth, 2-fold or greater sensitivity to formaldehyde treatment based on a fitness defect (FD) score signifi PMID:34127714
- PHR1 (deoxyribodipyrimidine photo-lyase PHR1): null, homozygous diploid, systematic mutation set PMID:27909446
- RAD52 (recombinase RAD52): null, classical genetics, very sensitive to chronic low-dose formaldehyde exposure, but only moderately sensitive to acute exp PMID:19625222; null, systematic mutation set PMID:19625222
- WSS1 (metalloendopeptidase WSS1): null, classical genetics PMID:24998930; null, classical genetics, weak sensitivity; hypersensitive when combined with a ddi1 null PMID:31902667
- LSM1 (Lsm1p): null, systematic mutation set PMID:19625222
- RAD57 (putative DNA-dependent ATPase RAD57): null, homozygous diploid, systematic mutation set PMID:27909446
- HOM6 (homoserine dehydrogenase): null, homozygous diploid, competitive growth, 2-fold or greater sensitivity to formaldehyde treatment based on a fitness defect (FD) score signifi PMID:34127714
- CDC26 (anaphase promoting complex subunit CDC26): null, systematic mutation set PMID:19625222; null, homozygous diploid, competitive growth, 2-fold or greater sensitivity to formaldehyde treatment based on a fitness defect (FD) score signifi PMID:34127714
- ARP5 (actin-related protein ARP5): null, systematic mutation set PMID:19625222
- TMA19 (Tma19p): null, homozygous diploid, systematic mutation set PMID:27909446
- MGM101 (Mgm101p): null, systematic mutation set PMID:19625222
- POL32 (DNA polymerase delta subunit POL32): null, homozygous diploid, systematic mutation set PMID:27909446
- ERG3 (C-5 sterol desaturase): null, systematic mutation set PMID:19625222
- RAD54 (DNA-dependent ATPase RAD54): null, systematic mutation set PMID:19625222
- SSK1 (mitogen-activated protein kinase kinase kinase SSK1): null, homozygous diploid, systematic mutation set PMID:27909446
- APA1 (bifunctional AP-4-A phosphorylase/ADP sulfurylase): null, homozygous diploid, systematic mutation set PMID:27909446
- MSH1 (mismatch repair ATPase MSH1): null, systematic mutation set PMID:19625222
- PSD1 (phosphatidylserine decarboxylase 1): null, systematic mutation set PMID:19625222
- NBP2 (adaptor protein NBP2): null, systematic mutation set PMID:19625222
- SLA1 (cytoskeletal protein-binding protein SLA1): null, homozygous diploid, competitive growth, 2-fold or greater sensitivity to formaldehyde treatment based on a fitness defect (FD) score signifi PMID:34127714
- SLH1 (RNA helicase): null, homozygous diploid, systematic mutation set PMID:27909446
- NUP188 (Nup188p): null, homozygous diploid, systematic mutation set PMID:27909446
- QDR2 (cation transporter): null, homozygous diploid, systematic mutation set PMID:27909446
- SKI3 (SKI complex subunit tetratricopeptide repeat protein SKI3): null, homozygous diploid, systematic mutation set PMID:27909446; null, homozygous diploid, competitive growth, 2-fold or greater sensitivity to formaldehyde treatment based on a fitness defect (FD) score signifi PMID:34127714
- RAD51 (recombinase RAD51): null, systematic mutation set PMID:19625222; null, homozygous diploid, competitive growth, 2-fold or greater sensitivity to formaldehyde treatment based on a fitness defect (FD) score signifi PMID:34127714
- APN1 (DNA-(apurinic or apyrimidinic site) lyase APN1): null, homozygous diploid, systematic mutation set PMID:27909446
- TRX2 (thioredoxin TRX2): null, homozygous diploid, systematic mutation set PMID:27909446
- SFA1 (bifunctional alcohol dehydrogenase/S-(hydroxymethyl)glutathione dehydrogenase): null, classical genetics PMID:2557161; null, systematic mutation set PMID:19625222; null, homozygous diploid, competitive growth, 2-fold or greater sensitivity to formaldehyde treatment based on a fitness defect (FD) score signifi PMID:34127714
- GRX6 (glutathione-disulfide reductase GRX6): null, homozygous diploid, systematic mutation set PMID:27909446
- SAW1 (DNA-binding protein SAW1): null, homozygous diploid, systematic mutation set PMID:27909446
- SGS1 (ATP-dependent DNA helicase SGS1): null, classical genetics, very sensitive to chronic low-dose formaldehyde exposure, but only moderately sensitive to acute exp PMID:19625222; null, systematic mutation set PMID:19625222; null, homozygous diploid, systematic mutation set PMID:27909446; 1 more
- DAL81 (Dal81p): null, systematic mutation set PMID:19625222
- TOM1 (E3 ubiquitin-protein ligase TOM1): null, homozygous diploid, systematic mutation set PMID:27909446
- TEX1 (Tex1p): null, homozygous diploid, systematic mutation set PMID:27909446
- NUP53 (FG-nucleoporin NUP53): null, homozygous diploid, systematic mutation set PMID:27909446
- VMS1 (Vms1p): null, homozygous diploid, decreased resistance to genotoxic agent FA at low inhibitory concentrations with an IC50 of 1.77 mM PMID:34843885; null, homozygous diploid, competitive growth, decreased resistance to genotoxic agent FA at all inhibitory concentrations tested: IC10 (2.272 mM), PMID:34843885
- MUS81 (Mus81p): null, homozygous diploid, systematic mutation set PMID:27909446; null, homozygous diploid, competitive growth, 2-fold or greater sensitivity to formaldehyde treatment based on a fitness defect (FD) score signifi PMID:34127714; null, homozygous diploid, decreased resistance to genotoxic agent FA at low inhibitory concentrations with an IC50 of 2.47 mM PMID:34843885
- COG5 (Golgi transport complex subunit COG5): null, homozygous diploid, systematic mutation set PMID:27909446
- TPM1 (tropomyosin TPM1): null, homozygous diploid, systematic mutation set PMID:27909446
- YRM1 (Yrm1p): null, homozygous diploid, systematic mutation set PMID:27909446

Parent terms: is a resistance to chemicals: decreased
